type III interferon-mediated signaling pathway
Macaca mulatta, Gene Ontology annotations

The series of molecular signals initiated by type III interferon binding to its receptor on the surface of a target cell, and ending with the regulation of a downstream cellular process, e.g. transcription. Interferon lambda is the only member of the type III interferon found so far.

Identifier: GO:0038196
Synonyms: type III interferon signaling pathway; type III interferon-activated signaling pathway
Parent terms: is a interferon-mediated signaling pathway; part of cellular response to type III interferon
Aspect: biological process
Evidence codes: IEA electronic annotation

Genes annotated directly (3):
- IFNG (interferon gamma): involved in, IEA
- IFNGR2 (interferon gamma receptor 2): involved in, IEA
- IFNGR1 (interferon gamma receptor 1): involved in, IEA
